Compounds and their targets, DGIdb
Organism: Homo sapiens
Each line gives the genes, then the name.

HDAC1 (TTD) -> SB-639
HDAC1 (TTD) -> SB-623
HDAC1 (TTD) -> HC-TOXIN
HDAC1 (TTD) -> PMID29671355-Compound-42
HDAC1 (TTD) -> CHLAMYDOCIN
HDAC1 (TTD); HDAC2 (TTD); HDAC3 (TTD) -> PMID29671355-Compound-55
HDAC1 (TTD); HDAC2 (TTD); HDAC3 (TTD) -> PMID29671355-Compound-59
HDAC1 (TTD); HDAC3 (TTD) -> PMID29671355-Compound-57
HDAC1 (TTD); HDAC6 (TTD) -> PMID28092474-Compound-33j
HDAC1 (TTD); HDAC6 (TTD) -> PMID28092474-Compound-34a
HDAC1 (TTD); HDAC6 (TTD) -> PMID28092474-Compound-34c
HDAC1 (TTD); HDAC6 (TTD) -> PMID28092474-Compound-32f
HDAC1 (TTD); HDAC6 (TTD) -> PMID28092474-Compound-32h
HDAC1 (TTD); HDAC6 (TTD) -> PMID28092474-Compound-32j
HDAC1 (TTD); HDAC6 (TTD) -> PMID28092474-Compound-32t
HDAC1 (TTD); HDAC6 (TTD) -> PMID29671355-Compound-19
HDAC1 (TTD); HDAC6 (TTD) -> PMID29671355-Compound-22
HDAC1 (TTD); HDAC6 (TTD) -> Diaryl amine derivative 2
HDAC1 (TTD); HDAC6 (TTD) -> Diaryl amine derivative 3
HDAC1 (TTD); HDAC6 (TTD) -> PMID28092474-Compound-32a
HDAC1 (TTD); HDAC6 (TTD) -> PMID28092474-Compound-32c
HDAC1 (TTD); HDAC6 (TTD) -> PMID28092474-Compound-32e
HDAC1 (TTD); HDAC6 (TTD) -> PMID28092474-Compound-32n
HDAC1 (TTD); HDAC6 (TTD) -> PMID28092474-Compound-32x
HDAC1 (TTD); HDAC6 (TTD) -> PMID28092474-Compound-32z
HDAC1 (TTD); HDAC6 (TTD) -> PMID28092474-Compound-33a
HDAC1 (TTD); HDAC6 (TTD) -> PMID28092474-Compound-33b
HDAC1 (TTD); HDAC6 (TTD) -> PMID29671355-Compound-28
HDAC1 (TTD); HDAC6 (TTD) -> PMID29671355-Compound-38a
HDAC1 (TTD); HDAC6 (TTD) -> PMID29671355-Compound-65a
HDAC1 (TTD); HDAC6 (TTD) -> PMID28092474-Compound-33e
HDAC1 (TTD); HDAC6 (TTD) -> PMID28092474-Compound-33f
HDAC1 (TTD); HDAC6 (TTD) -> PMID28092474-Compound-33h
HDAC1 (TTD); HDAC6 (TTD) -> PMID28092474-Compound-33i
HDAC1 (TTD); HDAC6 (TTD) -> PMID28092474-Compound-33k
HDAC1 (TTD); HDAC6 (TTD) -> PMID28092474-Compound-33l
HDAC1 (TTD); HDAC6 (TTD) -> PMID28092474-Compound-33m
HDAC1 (TTD); HDAC6 (TTD) -> PMID28092474-Compound-32d
HDAC1 (TTD); HDAC6 (TTD) -> PMID28092474-Compound-32g
HDAC1 (TTD); HDAC6 (TTD) -> PMID28092474-Compound-32m
